Gene set: exploit
Species: Homo sapiens
Database: Harmonizome dataset GeneRIF Biological Term Annotations
Set type: biological term
Association: gene-biological term associations from literature-supported statements describing functions of genes
Measurement: association by literature curation

Genes (35):
ACTA1, AKT1, ANG, ANXA7, CASP12, CD274, CDH1, CFTR, CTSK, EIF4E, F2RL1, FAP, FTH1, HIF1A, HSPB1, ILK, IRAK1, ITGAV, ITGB3, JUN, KCNG3, KPNA2, MKNK1, NPM1, PDCD1,
PDCD1LG2, PLCG1, PTAFR, PTPN6, RAC1, TASP1, TNF, TOM1, VCAM1, VTN
